Set: fructose transmembrane transporter activity
Species: Homo sapiens
Database: Harmonizome dataset GO Molecular Function Annotations 2025
Description: Catalysis of the transfer of fructose from one side of the membrane to the other. Fructose exists in a open chain form or as a ring compound. D-fructose is the sweetest of the sugars and is found free in a large number of fruits and honey. (Gene Ontology, GO_0005353)
Link: http://amigo.geneontology.org/amigo/term/GO:0005353
Set type: molecular function
Association: gene-molecular function associations from curated gene annotations
Measurement: association by literature curation

Genes (9):
SLC2A11 SLC2A2 SLC2A3 SLC2A5 SLC2A6 SLC2A7 SLC2A8 SLC2A9 SLC5A10
